# Increased adipose tissue

Organism: Homo sapiens
Source: Human Phenotype Ontology gene annotations

An increase in adipose tissue mass by hyperplastic growth (increase in the number of adipocytes) or by hypertrophic growth (increase in the size of adipocytes occurring primarily by lipid accumulation within the cell).

Genes with this phenotype in their diseases (6):
- MT-TK (mitochondrially encoded tRNA lysine): Mitochondrial DNA-related cardiomyopathy and hearing loss (ORPHA:1349, occasional)
- INPP5K (inositol polyphosphate-5-phosphatase K): muscular dystrophy, congenital, with cataracts and impaired intellectual development (OMIM:617404)
- PCSK1 (proprotein convertase subtilisin/kexin type 1): Obesity due to prohormone convertase I deficiency (ORPHA:71528, obligate)
- MC4R (melanocortin 4 receptor): Obesity due to melanocortin 4 receptor deficiency (ORPHA:71529, obligate)
- PIK3CA (phosphatidylinositol-4,5-bisphosphate 3-kinase catalytic subunit alpha): Segmental progressive overgrowth syndrome with fibroadipose hyperplasia (ORPHA:314662, frequent); CLOVES syndrome (ORPHA:140944, very frequent)
- POMC (proopiomelanocortin): Obesity due to pro-opiomelanocortin deficiency (ORPHA:71526, obligate)

Further genes annotated to more specific terms (6):
LIPE LMNA CHCHD10 POLR3A NOTCH3 AKT2

Identifier: HP:0009126
Synonyms: Increased fat tissue
Parent terms: is a Increased connective tissue; is a Abnormal adipose tissue morphology
Child terms with annotated genes: Increased adipose tissue around the neck (3); Increased intramuscular fat (2); Increased intraabdominal fat (3); Increased subcutaneous truncal adipose tissue (2)
